Phenotype: resistance to chemicals: decreased (cantharidin)
Species: Candida albicans SC5314
Database: Candida Genome Database phenotype annotations
Parent terms: is a resistance to chemicals: decreased

Genes whose perturbation gives this phenotype (1):
- CRG1 (Crg1p): null, haploid, classical genetics PMID:24083538
